# Familial colorectal cancer Type X ORPHA:440437

Organism: Homo sapiens
Source: Enrichr library Orphanet Augmented 2021
Set type: genes associated with a disease
Resource: http://www.orphadata.org/

Genes (103):
RPSA, EEF1B2, RPL12, IST1, NACA, RSL24D1, RPL22, RPS10, SET, QARS, RPL23, RPL27A, RPL36, PTMA, TCEA1, RPL17, RPL5, EIF3M, ST13, RPLP2, RPL19, RPL10A, EIF4B, RPL27, RPS3,
RPL37A, EIF3L, BTF3, SUDS3, RPL3, RPS27A, RPL4, RPS7, RPS12, ARFGEF1, RPL21, RPS15A, RPS13, ZMYM2, RPL30, TOMM7, EIF3F, RPL34, RPS24, SUMO2, RPL24, RPL36A, RPS27, RPL39, RPS17,
EIF3E, RPL13A, RPS14, RBMX, UBR5, EEF1A1, EIF4A2, RPS29, RPL32, RPL18A, COX7C, RPS3A, RPL31, RPL18, RPL7A, RPS23, RPS18, RPL26, EEF1G, RPS20, BMPR1A, RPS21, ZC3H11A, RPL29, RACK1,
RPL23A, RPS11, FAU, RPS8, UQCRB, RPL35A, RPS4X, ENSA, KIAA1143, RPS25, RPL7, RPL15, RPL14, USP7, RPL6, RPS6, RPL37, EIF3H, WDR33, EIF2S3, RPL41, RPL11, TPT1, PPP1CC, RPS5,
RPL10, SEMA4A, RPLP0
